# Age at menarche

Organism: Homo sapiens
Source: Enrichr library DisGeNET
Set type: genes associated with a disease
Resource: https://www.disgenet.org

Genes (89):
KDM4C, BDNF, ASPHD1, ABCB1, KCTD13, NR6A1, CRTC1, TRIM66, DNAJC6, TNNI3K, EIF4G1, DAG1, TACR3, PCDH15, BRSK1, SSBP3, COG6, SKOR2, ATRNL1, ADARB2, FPGT-TNNI3K, PTPRK, SMARCAD1, SEC16B, ACKR1,
TRA2B, BRWD1, MCM8, CRYZL2P-SEC16B, PHF21A, LINC01876, JADE2, CCDC85A, LIN28B, GTF2I, DST, STARD4-AS1, OLFM2, LIN28B-AS1, KDM4A, CTBP2, FUT8, SYCP2L, ZNF483, SIRT3, MAP2K5, BMAL1, RXRG, TRPC6, ASCC3,
DLGAP1, PTPRD, AKT3, EEFSEC, RORA-AS1, WDR25, STXBP4, RBM6, KLHDC8B, JHY, PDXDC2P-NPIPB14P, DLGAP2, KDM3B, CADPS2, UIMC1, BDNF-AS, TMEM245, ALMS1, SLC14A2, RUNDC3B, GAB2, SACK1B, FAAH2, TENM2, CADM1,
DPYD, SPOCK1, EVI5L, FTO, CYP19A1, CSMD1, SATB2, KCNK9, C14orf39, CADM3-AS1, BEGAIN, BYSL, MIR4713HG, LRP1B
